GO term: follicle-stimulating hormone signaling pathway
Species: Mus musculus
Database: Gene Ontology annotations
Description: A G protein-coupled receptor signaling pathway initiated by follicle-stimulating hormone binding to its receptor on the surface of a target cell, and ending with the regulation of a downstream cellular process.
Identifier: GO:0042699
Synonyms: follicle stimulating hormone signaling pathway; follicle stimulating hormone signalling pathway; follicle-stimulating hormone signalling pathway
Parent terms: is a G protein-coupled receptor signaling pathway; is a ovulation cycle process; part of ovarian follicle development
Aspect: biological process
Evidence codes: IBA biological aspect of ancestor; IDA direct assay; IEA electronic annotation; IMP mutant phenotype; ISO sequence orthology

Genes annotated directly (3):
- Fshb (follicle stimulating hormone beta): acts upstream of or within, IMP (occurs in ovary follicle) PMID:9020850 | involved in, IBA
- Fshr (follicle stimulating hormone receptor): acts upstream of or within, IDA PMID:10330114 | involved in, IBA; ISO; IEA
- Adrm1 (adhesion regulating molecule 1 26S proteasome ubiquitin receptor): involved in, IMP PMID:21048919

Genes annotated directly: involved in, ISO (4):
Myh9, Arrb2, Grk2, Arrb1
